Gene list: Platelet Undefined Human
Species: Homo sapiens
Database: Enrichr library CellMarker 2024
Set type: marker genes of a cell type
Resource: http://bio-bigdata.hrbmu.edu.cn/CellMarker/

Genes (19):
- BSG (basigin (Ok blood group))
- CD151 (CD151 molecule (Raph blood group))
- CD226 (CD226 molecule)
- CD36 (CD36 molecule (CD36 blood group))
- CD84 (CD84 molecule)
- CD9 (CD9 molecule)
- CNGB1 (cyclic nucleotide gated channel subunit beta 1)
- FCER2 (Fc epsilon receptor II)
- GP5 (glycoprotein V platelet)
- GP9 (glycoprotein IX platelet)
- ITGA2B (integrin subunit alpha 2b)
- ITGA6 (integrin subunit alpha 6)
- ITGAV (integrin subunit alpha V)
- ITGB3 (integrin subunit beta 3)
- LAMP1 (lysosome associated membrane protein 1)
- LAMP2 (lysosome associated membrane protein 2)
- MPL (MPL proto-oncogene, thrombopoietin receptor)
- PECAM1 (platelet and endothelial cell adhesion molecule 1)
- SLC44A1 (solute carrier family 44 member 1)
